Organism: Homo sapiens
Source: DisGeNET, curated associations
Class: Disease or Syndrome

Associated genes (6):
- FLT3 (fms related receptor tyrosine kinase 3): score 0.40; CTD; 2 papers
- IL1B (interleukin 1 beta): score 0.33; CTD; 1 papers
- CSF3R (colony stimulating factor 3 receptor): score 0.32; CTD; 1 papers
- KRAS (KRas proto-oncogene, GTPase): score 0.31; CTD; 1 papers
- APC (APC regulator of Wnt signaling pathway): score 0.30; CTD; 1 papers
- NRAS (NRAS proto-oncogene, GTPase): score 0.30; CTD; 1 papers

Disease: Leukocytosis
UMLS: C0023518
